Transcription factor: ZNF34 (zinc finger protein 34)
Species: Homo sapiens
Database: ChEA3 tissue library, endocrine glands
Content: genes co-expressed with the factor in samples of this tissue

Co-expressed genes (300):
ZNF25, RS1, TMEM31, REG4, TRIM15, TRIM60P14, DYNLL1P1, DASS-312M4.10, SNRPCP10, AL049758.2, RCC2P8, CTC-518B2.8, MPRIPP1, HNRNPCP9, OR7E128P, RP4-730K3.3, GAPDHP45, NDUFS5P5, RP1-39G22.4, RP1-232L24.2, RP11-760D2.10, AC018696.1, SNRPCP9, MTCO1P19, C8orf89,
RP4-604A21.1, RP11-309P22.1, OR7E24, ZNF491, TAC3, REM1, KHDC1P1, RP11-757G14.3, RP11-325E14.2, MYO1A, BLOC1S2P1, OR7D1P, OR4C4P, RP11-1082L8.1, MORF4L2P1, AE000660.4, RPSAP40, ATP5MC2P3, CH17-262O2.1, KCTD9P4, DBIL5P, RP4-675G8.3, KNOP1P5, OR7C1, RP11-807H22.5,
CFAP65, RP11-718L23.1, RP1-66C13.4, CGB2, CYMP, SPINT4, RP1-182O16.2, MRPL30P1, RPL19P11, MTND5P8, MTND2P24, RP11-211A18.1, RP11-169K19.1, RP11-1042B17.1, RP11-366M4.11, BCL6B, HSPD1P16, ARPP21, OR52P1, RP11-1267H10.2, AC092580.1, RPL12P17, RP11-546B8.3, UFSP1, SPRR2B,
CDK2AP2P1, FAM133CP, LA16C-60G3.6, RP11-230C9.1, FBXL9P, MOCS1, GAST, SATL1, TMEM81, SLC25A6P2, SESN1, RPL12P35, TPMTP1, RP11-147K6.2, SLC25A5P2, SLC25A5P8, HBZP1, AP000357.4, MPPED1, STK24P1, RPL7L1P10, RP11-586K12.13, JRKL, EIF2S3B, ING4,
HAUS6P1, AC243734.1, AC005262.4, COX5BP6, NOP56P1, KATNBL1P6, AHRR, SMYD5, SLC9A8, CNN2P6, GZMM, HS6ST1P1, SHISA3, MRPL53P1, AIFM2, H2BP6, RP11-763B22.7, CEMP1, HMGN1P18, HMGB1P31, PPP1R8, RPL12P21, RAMP1, AC159540.14, ZNF565,
MAGEC1, THAP12P9, AWAT2, ZNF354A, PCDH19, FANCE, AKR1B10P2, RP11-1084A12.1, RP3-375P9.2, RP4-614C10.3, AC114812.5, C14orf93, TUBAP1, PSORS1C2, HROB, FAR2P4, RP11-454P7.3, RP11-574M7.1, MTND4P10, SRP72P1, KRT8P20, ZNF230, NUS1P1, ZNF763, BTF3P12,
MTND5P29, GDI2P1, FAM90A1, YY2, ZNF597, KCTD15, FABP1, MAGEB3, LYPLAL1, NCCRP1, RAB2A, ANP32CP, CEACAM3, RP11-452G18.1, NUTF2P6, ARFIP2, SLC1A7, TMCC1, DKKL1, KLK9, TSHZ1, BEND5, C1orf87, ALPG, SPINK5,
ITLN1, TNPO1P3, DHDH, SP6, MCAT, ZC2HC1A, MTND2P38, BTD, SRSF12, MTCH2, CLYBL, GAPDHP31, KLK6, OR7E117P, GGACT, CUTC, SLITRK3, CH17-264B6.4, RPS2P2, FAM86HP, AGTR2, RTL4, PLAAT5, RNF113A, RAB39B,
PARS2, MYO7B, DUXA, NRBP1, CRACDL, PYROXD2, ZNF446, ABLIM2, KIAA1586, PLAC8L1, PNMA5, ZSCAN12P1, PRPF4, LIPT2, LTBP1, GPR37, SLC25A20, RBAK-RBAKDN, C1GALT1P2, RP11-475I24.1, GATB, GLULP4, RP13-228J13.5, DARS2, FKBP6,
VPS45, RP11-78H18.2, GOLGA8H, RP11-333A23.1, EFNA3, RPS4XP1, P2RY14, MCCC1, CASC3, GNRH2, AC145212.1, ST7L, EWSR1, SEL1L2, CCDC47, RP11-571F15.2, DRC4, EIF4EP2, DDIT3, RPL21P110, PLA2G5, MPND, PLEKHG1, MEIS3P2, GTF2B,
RPL23AP38, FDPSP4, CRYZ, CASQ1, GTF3C6, SLC25A6P5, SLC6A5, ANKAR, MAPKAPK3, ADRA2A, MAT2B, HSPBP1, B4GALT7, SGF29, DUSP8P5, SNRPCP2, MTND2P8, RASGEF1A, RNMT, ROBO3, TIMCCP1, PROK1, SPMIP6, CFAP61, ANKDD1B,
RP11-713C19.2, RPS5P7, HPS4, ZNF79, TMEM59, BFSP1, GSTM1, TNNI2, C9orf43, SARS2, APOBEC3H, AC006538.4, IL6STP1, TMEM144, ART5, PMF1-BGLAP, RP11-927P21.5, TRIM63, ZNF572, MTND5P6, NT5C3AP1, TCF12, AIMP1, CNRIP1, DDX47
